Mccune-Albright Syndrome
Homo sapiens, Harmonizome dataset DisGeNET Gene-Disease Associations

Link: https://www.disgenet.org/browser/0/1/0/C0242292
Set type: disease
Association: gene-disease associations curated from genetic association studies
Measurement: genetic association by data aggregation from genome-wide association and other genetic association studies

Genes (44):
- ADRA1A (adrenoceptor alpha 1A)
- AFP (alpha fetoprotein)
- CXCR6 (C-X-C motif chemokine receptor 6)
- FGF23 (fibroblast growth factor 23)
- PITX2 (paired like homeodomain 2)
- KRAS (KRas proto-oncogene, GTPase)
- MEMO1 (mediator of cell motility 1)
- POMC (proopiomelanocortin)
- NR3C2 (nuclear receptor subfamily 3 group C member 2)
- CFP (complement factor properdin)
- ADRA2B (adrenoceptor alpha 2B)
- BRS3 (bombesin receptor subtype 3)
- SLC34A1 (solute carrier family 34 member 1)
- GBP1 (guanylate binding protein 1)
- IGF1 (insulin like growth factor 1)
- POSTN (periostin)
- CGA (glycoprotein hormones, alpha polypeptide)
- AMY1B (amylase alpha 1B)
- MEN1 (menin 1)
- NT5E (5'-nucleotidase ecto)
- ACKR3 (atypical chemokine receptor 3)
- SUCLG1 (succinate-CoA ligase GDP/ADP-forming subunit alpha)
- LPAR2 (lysophosphatidic acid receptor 2)
- ADCY1 (adenylate cyclase 1)
- SSTR4 (somatostatin receptor 4)
- AMY1C (amylase alpha 1C)
- HRAS (HRas proto-oncogene, GTPase)
- AIP (AHR interacting HSP90 co-chaperone)
- GH1 (growth hormone 1)
- MAS1 (MAS1 proto-oncogene, G protein-coupled receptor)
- GPR42 (G protein-coupled receptor 42)
- RNF216 (ring finger protein 216)
- TSHR (thyroid stimulating hormone receptor)
- EDNRA (endothelin receptor type A)
- CFD (complement factor D)
- COASY (Coenzyme A synthase)
- GNAS (GNAS complex locus)
- ENPP1 (ectonucleotide pyrophosphatase/phosphodiesterase 1)
- IL6 (interleukin 6)
- APRT (adenine phosphoribosyltransferase)
- AMY1A (amylase alpha 1A)
- GHR (growth hormone receptor)
- PRKAR1A (protein kinase cAMP-dependent type I regulatory subunit alpha)
- MFAP1 (microfibril associated protein 1)
